Organism: Drosophila melanogaster
Source: Alliance of Genome Resources curated wild-type expression

Genes expressed here (5):
- dsx (doublesex): (adult stage, in situ reporter) PMID:26887495
- mex1 (midgut expression 1): (adult stage, in situ reporter) PMID:26887495
- msl-2 (male-specific lethal 2): (adult stage, immunohistochemistry) PMID:26887495
- Sox21a (Sox21a): (day 7 of adulthood, immunohistochemistry) PMID:27187149; (day 7 of adulthood, in situ reporter) PMID:27187149
- Sxl (Sex lethal): (adult stage, immunohistochemistry) PMID:26887495

Structure: enterocyte of posterior adult midgut epithelium
A large, polyploid, cuboidal or low-columnar epithelial cell of the adult posterior midgut. It has its nucleus in the middle and a mass of microvilli (brush border) on its apical surface. On its basal side, extensive infoldings of the plasma membrane form a labyrinth which fills the lower half of the cell. It is attached to adjacent enterocytes by smooth septate junctions.
Identifier: FBbt:00007037
Synonyms: pEC
Parent terms: is a adult midgut enterocyte; part of adult posterior midgut epithelium; part of adult posterior midgut
